CCPA
Homo sapiens, Probes & Drugs

Targets (4):
- ADORA1 (adenosine A1 receptor): biochemical pActivity 9.08
- ADORA2A (adenosine A2a receptor): biochemical pActivity 5.64
- ADORA3 (adenosine A3 receptor): biochemical pActivity 7.37
- P2RY2 (purinergic receptor P2Y2): biochemical pActivity 8.52
